# TUBA1A

Organism: Homo sapiens
Source: Enrichr library BioPlex 2017
Set type: proteins that physically interact with the named protein or belong to its complex
Resource: http://bioplex.hms.harvard.edu/

Genes (38):
INSYN2A, FAM187B, GML, INSL5, F9, CCAR2, TUBB3, CDK13, TCP11L2, CHRM4, RPS27, TKTL1, KLK5, TSPYL6, ANTXR1, KLK11, ZNF695, ADAMTS4, LRP1, TUBA1B, RCCD1, DNAJB11, CD79B, GLMP, CTDSP1,
TPSB2, NXPH3, SNX21, BRINP3, TXNDC9, TTC5, LYPD1, TUBA4A, TUBA3C, WNT7A, THBS3, GATD1, VSX1
